Organism: Drosophila melanogaster
Source: FlyBase signaling pathways

Members (6):
IKKepsilon cGlr1 IKKbeta cGlr2 Sting Rel

Pathway: Cgas-sting signaling pathway core components (CGAS-STING-C)
Identifier: FBgg0001793
Parent terms: subgroup of Cgas-sting signaling pathway (CGAS-STING)
